Organism: Homo sapiens
Source: Harmonizome
Gene-disease associations curated from genetic association studies

CAT, ERCC2 (arsenic-induced hyperkeratosis; disease cluster belonging to disease group other (Genetic Association Database))
TP53 (nerve sheath neoplasms; neurofibroma; [m]nerve sheath tumor nos; disease cluster belonging to disease group cancer (Genetic Association Database))
EGFR (diarrhea; drug eruptions; exanthema; neoplasms; disease cluster belonging to disease group cancer (Genetic Association Database))
HFE (cardiovascular death; disease cluster belonging to disease group cardiovascular (Genetic Association Database))
HFE (arthralgia; carcinoma, hepatocellular; hemochromatosis; hepatitis c, chronic; lcc - liver cell carcinoma; liver cirrhosis; liver neoplasms; disease cluster belonging to disease group cancer (Genetic Association Database))
ACE (body weight; hypertension; myocardial ischemia; disease cluster belonging to disease group unknown (Genetic Association Database))
HFE (hepatitis b; hepatitis c; hiv infections; porphyria cutanea tarda; [x]human immunodeficiency virus disease; disease cluster belonging to disease group infection (Genetic Association Database))
MBL2 (anemia, sickle cell; infarction; ischemia; sickle cell anemia; vascular diseases; disease cluster belonging to disease group hematological (Genetic Association Database))
HLA-DPB1 (cardiomyopathy, hypertrophic; hepatitis c; disease cluster belonging to disease group cardiovascular (Genetic Association Database))
IL2RG (x-linked severe combined immunodeficiency; A severe combined immunodeficiency that is a X-linked SCID caused by mutations in genes encoding common gamma chain proteins shared by the interleukin (IL-2,4,7,9,16 and21) receptors resulting in a non-functional gamma chain, defective interleukin signalling, minimal or ascent T- and NK cells and non-functional B-cells. (Human Disease Ontology, DOID_0060013))
BLMH (neoplasms, germ cell and embryonal; pulmonary fibrosis; testicular neoplasms; disease cluster belonging to disease group cancer (Genetic Association Database))
ACE (carcinoma, squamous cell; esophageal neoplasms; lung diseases; oesophageal neoplasm; postoperative complications; squamous cell carcinoma; disease cluster belonging to disease group cancer (Genetic Association Database))
SLC6A4 (obesity; stroke; disease cluster belonging to disease group metabolic (Genetic Association Database))
BCL2, CYP1A1, GSTM1, GSTT1, TNF (leukemia/lymphoma, t-cell)
GSTM1, GSTP1, GSTT1 (arthritis, juvenile rheumatoid; disease susceptibility; disease cluster belonging to disease group immune (Genetic Association Database))
MTHFR (burkitt lymphoma; hodgkin disease; lymphoma, non-hodgkin; lymphoma, non-hodgkin's; lymphoproliferative disorders; disease cluster belonging to disease group unknown (Genetic Association Database))
AR, CASP8, FAS, FASLG, VDR (carcinoma, renal cell; renal cell carcinoma; disease cluster belonging to disease group cancer (Genetic Association Database))
ADRB2 (cardiac output, low; disease progression; disease cluster belonging to disease group unknown (Genetic Association Database))
CYP2E1, GSTM1, GSTT1, NAT2 (drug-induced liver injury; hepatitis, toxic; tuberculosis, pulmonary; disease cluster belonging to disease group unknown (Genetic Association Database))
NOD2 (chronic ulcerative colitis; colitis; colitis, ulcerative; crohn disease; crohn's disease; ileitis; disease cluster belonging to disease group immune (Genetic Association Database))
MT-ND6, MT-TL1 (mitochondrial diseases)
C4A (decreased circulating c4 and predominant mesangial c4 deposition; disease cluster belonging to disease group other (Genetic Association Database))
HLA-C, TP53 (carcinoma, squamous cell; cervical neoplasm; papillomavirus infections; squamous cell carcinoma; tumor virus infections; uterine cervical neoplasms; disease cluster belonging to disease group cancer (Genetic Association Database))
FOXC1, PAX6, PITX2 (eye abnormalities; disease cluster belonging to disease group vision (Genetic Association Database))
HLA-DQB1, HLA-DRB1 (sensorineural hearing loss; OMIM mapping confirmed by DO. [LS]. (Human Disease Ontology, DOID_10003))
LIN28B (puberty, delayed)
PTPRO (mental processes; Conceptual functions or thinking in all its forms. (Experimental Factor Ontology, EFO_0004323))
LDLR (normal serum cholesterol levels; disease cluster belonging to disease group metabolic (Genetic Association Database))
SDHB, SDHD (hamartoma syndrome, multiple)
TMPRSS6 (iron deficiency, inherited; disease cluster belonging to disease group unknown (Genetic Association Database))

Collection: GAD Gene-Disease Associations
